Organism: Homo sapiens
Source: miEAA, GO Annotations indirect mature

microRNAs (61):
hsa-miR-5680, hsa-miR-6867-3p, hsa-miR-15a-5p, hsa-miR-3675-3p, hsa-miR-4684-5p, hsa-miR-520f-5p, hsa-miR-192-5p, hsa-miR-4667-3p, hsa-miR-296-3p, hsa-miR-6508-5p, hsa-miR-6083, hsa-miR-203a-3p, hsa-miR-483-3p, hsa-miR-7856-5p, hsa-miR-5003-3p, hsa-miR-21-5p, hsa-miR-4768-5p, hsa-miR-6792-3p, hsa-miR-766-3p, hsa-miR-6845-3p, hsa-miR-4668-5p, hsa-miR-4635, hsa-miR-4691-5p, hsa-miR-299-5p, hsa-miR-19a-3p,
hsa-miR-4639-5p, hsa-miR-4252, hsa-miR-3116, hsa-miR-4793-3p, hsa-miR-526b-5p, hsa-miR-578, hsa-miR-514b-3p, hsa-miR-522-3p, hsa-miR-224-3p, hsa-miR-4685-3p, hsa-miR-6792-5p, hsa-miR-6720-5p, hsa-miR-8067, hsa-miR-627-3p, hsa-miR-4528, hsa-miR-3614-5p, hsa-miR-4318, hsa-miR-7703, hsa-miR-1227-3p, hsa-miR-4469, hsa-miR-6849-3p, hsa-miR-6512-3p, hsa-miR-339-5p, hsa-miR-4503, hsa-miR-4686,
hsa-miR-3692-3p, hsa-miR-514a-3p, hsa-miR-4662a-3p, hsa-miR-19b-3p, hsa-miR-6500-3p, hsa-miR-30c-2-3p, hsa-miR-4287, hsa-miR-6809-3p, hsa-miR-1470, hsa-miR-7113-3p, hsa-miR-6833-3p

microRNA set: Sec62/Sec63 complex (GO:0031207)
